# betaine-aldehyde dehydrogenase (NAD+) activity

Organism: Gallus gallus
Source: Gene Ontology annotations
Aspect: molecular function
Evidence codes: IEA electronic annotation

Catalysis of the reaction: betaine aldehyde + NAD+ + H2O = betaine + NADH + H+.

Genes annotated directly (1):
- ALDH7A1 (aldehyde dehydrogenase 7 family member A1): enables, IEA

Identifier: GO:0008802
Parent terms: is a aldehyde dehydrogenase (NAD+) activity
